Organism: Homo sapiens
Source: Enrichr library Tabula Sapiens
Set type: marker genes of a cell type
Resource: https://tabula-sapiens-portal.ds.czbiohub.org/

Genes (99):
- RPS24 (ribosomal protein S24)
- FCER1G (Fc epsilon receptor Ig)
- RPS9 (ribosomal protein S9)
- ALOX5AP (arachidonate 5-lipoxygenase activating protein)
- TMSB4X (thymosin beta 4 X-linked)
- PTMA (prothymosin alpha)
- SERF2 (small EDRK-rich factor 2)
- RPS28 (ribosomal protein S28)
- RPL21 (ribosomal protein L21)
- TSC22D3 (TSC22 domain family member 3)
- RPL37 (ribosomal protein L37)
- BTG1 (BTG anti-proliferation factor 1)
- GAPDH (glyceraldehyde-3-phosphate dehydrogenase)
- RPS7 (ribosomal protein S7)
- RPL5 (ribosomal protein L5)
- RPS14 (ribosomal protein S14)
- RPL18 (ribosomal protein L18)
- RPL3 (ribosomal protein L3)
- MT-ATP6 (mitochondrially encoded ATP synthase 6)
- RPLP2 (ribosomal protein lateral stalk subunit P2)
- MT-CO2 (mitochondrially encoded cytochrome c oxidase II)
- RPS27A (ribosomal protein S27a)
- RPS27 (ribosomal protein S27)
- B2M (beta-2-microglobulin)
- FTL (ferritin light chain)
- RPS15 (ribosomal protein S15)
- RPL32 (ribosomal protein L32)
- LAPTM5 (lysosomal protein transmembrane 5)
- RPS13 (ribosomal protein S13)
- AREG (amphiregulin)
- TPSAB1 (tryptase alpha/beta 1)
- RPL13A (ribosomal protein L13a)
- BNIP3L (BCL2 interacting protein 3 like)
- RPL9 (ribosomal protein L9)
- TPI1 (triosephosphate isomerase 1)
- RPL28 (ribosomal protein L28)
- RPS16 (ribosomal protein S16)
- MT-CO3 (mitochondrially encoded cytochrome c oxidase III)
- RPL26 (ribosomal protein L26)
- MT-CYB (mitochondrially encoded cytochrome b)
- RPS23 (ribosomal protein S23)
- MT-ND3 (mitochondrially encoded NADH dehydrogenase 3)
- RPL8 (ribosomal protein L8)
- MT-ND2 (mitochondrially encoded NADH dehydrogenase 2)
- FAU (FAU ubiquitin like and ribosomal protein S30 fusion)
- RPL19 (ribosomal protein L19)
- H3-3B (H3.3 histone B)
- RPL38 (ribosomal protein L38)
- RPL35A (ribosomal protein L35a)
- MT-ND5 (mitochondrially encoded NADH dehydrogenase 5)
- RPL36AL (ribosomal protein L36a like)
- RPS15A (ribosomal protein S15a)
- RPS3 (ribosomal protein S3)
- MT-CO1 (mitochondrially encoded cytochrome c oxidase I)
- TMSB10 (thymosin beta 10)
- RPL7A (ribosomal protein L7a)
- HPGD (15-hydroxyprostaglandin dehydrogenase)
- RPS11 (ribosomal protein S11)
- RPS20 (ribosomal protein S20)
- MELTF (melanotransferrin)
- RPS4X (ribosomal protein S4 X-linked)
- ASAH1 (N-acylsphingosine amidohydrolase 1)
- RGS2 (regulator of G protein signaling 2)
- RPS29 (ribosomal protein S29)
- SRGN (serglycin)
- RPS19 (ribosomal protein S19)
- RPL15 (ribosomal protein L15)
- RPL34 (ribosomal protein L34)
- VIM (vimentin)
- EIF1 (eukaryotic translation initiation factor 1)
- RPS6 (ribosomal protein S6)
- RPLP1 (ribosomal protein lateral stalk subunit P1)
- MT-ND4 (mitochondrially encoded NADH dehydrogenase 4)
- UBA52 (ubiquitin A-52 residue ribosomal protein fusion product 1)
- TPT1 (tumor protein, translationally-controlled 1)
- CST7 (cystatin F)
- RPL29 (ribosomal protein L29)
- IL33R (interleukin 33 receptor)
- RPL35 (ribosomal protein L35)
- RPL41 (ribosomal protein L41)
- RPL37A (ribosomal protein L37a)
- TXNIP (thioredoxin interacting protein)
- SYAP1 (synapse associated protein 1)
- RPS2 (ribosomal protein S2)
- RPL18A (ribosomal protein L18a)
- RPL30 (ribosomal protein L30)
- RPS8 (ribosomal protein S8)
- HILPDA (hypoxia inducible lipid droplet associated)
- EEF1A1 (eukaryotic translation elongation factor 1 alpha 1)
- RPL11 (ribosomal protein L11)
- RPS3A (ribosomal protein S3A)
- RPL6 (ribosomal protein L6)
- FTH1 (ferritin heavy chain 1)
- RPL14 (ribosomal protein L14)
- RPL39 (ribosomal protein L39)
- RPL12 (ribosomal protein L12)
- RPL36 (ribosomal protein L36)
- RPS18 (ribosomal protein S18)
- NACA (nascent polypeptide associated complex subunit alpha)

Gene list: Mammary-mast Cell
